Organism: Homo sapiens
Source: miEAA, miRTarBase mature

microRNAs (3):
hsa-miR-26b-5p hsa-miR-124-3p hsa-miR-335-5p

microRNA set: RASIP1
